# inositol-2,4,5,6-tetrakisphosphate 5-phosphatase activity

Organism: Aspergillus nidulans FGSC A4
Source: Gene Ontology annotations
Aspect: molecular function
Evidence codes: IEA electronic annotation

Catalysis of the reaction: 1D-myo-inositol 2,4,5,6-tetrakisphosphate + H2O = 1D-myo-inositol 2,4,6-trisphosphate + phosphate.

Genes annotated directly (1):
- ANIA_08288 (SacI domain and endonuclease/exonuclease/phosphatase family protein): enables, IEA

Identifier: GO:1990650
Parent terms: is a inositol tetrakisphosphate phosphatase activity
